# Mlh3

Organism: Mus musculus
Source: miEAA, miRTarBase mature

microRNAs (6):
mmu-miR-136-5p, mmu-miR-150-5p, mmu-miR-301b-3p, mmu-miR-3110-5p, mmu-miR-5125, mmu-miR-5127
